Organism: Homo sapiens
Source: miEAA, GO Annotations indirect mature

microRNAs (10):
hsa-miR-142-3p, hsa-miR-186-5p, hsa-miR-193b-3p, hsa-miR-203a-3p, hsa-miR-26b-5p, hsa-miR-34a-5p, hsa-miR-5700, hsa-miR-574-5p, hsa-miR-6867-5p, hsa-miR-92b-3p

microRNA set: negative regulation of protein ADP-ribosylation (GO:0010836)
